Organism: Xenopus laevis
Source: Alliance of Genome Resources disease annotations
Evidence codes: IEA electronic annotation

Associated genes (1):
- msh6.L (mutS homolog 6 L homeolog): implicated via orthology, IEA based on MSH6 (Hsa)

Disease: hereditary nonpolyposis colorectal cancer type 5
A Lynch syndrome that has material basis in heterozygous mutation in the MSH6 gene on chromosome 2p16.
Identifier: DOID:0070272
Synonyms: hereditary nonpolyposis colon cancer type 5; HNPCC5; Lynch syndrome 5
Parent terms: is a Lynch syndrome
